Organism: Mus musculus
Source: Enrichr library MGI Mammalian Phenotype 2017
Set type: genes associated with a phenotype

Genes (16):
Vax2 Vax1 Mitf Gas1 Chd7 Arhgap35 Dynll1 Ccp110 Phactr4 Pign Pax2 Atmin Grhl2 Rybp Frem1 Ift88

Gene set: MP:0005262 coloboma
